# familial isolated trichomegaly

Organism: Homo sapiens
Source: Alliance of Genome Resources disease annotations
Evidence codes: IAGP association of genotype and phenotype

An eyelid disease characterized by prolonged anagen phase of the eyelash hairs resulting in extremely long eyelashes that has material basis in homozygous or compound heterozygous mutation in the FGF5 gene on chromosome 4q21.21.

Associated genes (1):
- FGF5 (fibroblast growth factor 5): implicated, IAGP

Identifier: DOID:0111566
Synonyms: FGF5-RELATED CONDITION; long eyelashes; TCMGLY; trichomegaly
Parent terms: is a autosomal recessive disease; is a hair disease; is a eyelid disease
